Organism: Homo sapiens
Source: Harmonizome dataset CTD Gene-Chemical Interactions
Set type: chemical
Association: gene-chemical associations by manual literature curation
Measurement: association by literature curation

Genes (19):
ACHE, CAT, CREB1, CYP1A2, EIF2AK3, ELK1, ERN1, FMR1, FOS, FOSB, GRIA1, GRIN1, GRM5, H6PD, HSPA5, MAPK1, MAPK3, NOS2, PPP1R1B

Gene list: 6-methyl-2-(phenylethynyl)pyridine
Link: http://ctdbase.org/detail.go?type=chem&acc=C121465
